# RUBOXISTAURIN

Organism: Homo sapiens
Source: Harmonizome dataset DGIdb Drug Targets 2026
Set type: drug
Association: protein-drug associations by data aggregation and curation
Measurement: association by data aggregation

Genes (7):
BAD, PRKCB, PIM2, PRKCG, PRKCA, PRKCD, PIM1

Link: https://dgidb.org/results?searchType=drug&searchTerms=RUBOXISTAURIN
